Gene set: Mouse Motor Cortex-cluster-vascular Lepotomeningeal Cell 5
Species: Mus musculus
Database: Enrichr library Azimuth 2023
Set type: marker genes of a cell type
Resource: https://azimuth.hubmapconsortium.org/

Genes (9):
Bmp6, Bnc2, Cped1, Erc2, Pcdh7, Ptgds, Slc4a10, Slc7a11, Tmeff2
